uridine transmembrane transporter activity
Saccharomyces cerevisiae S288C, Gene Ontology annotations

Enables the transfer of uridine, uracil riboside, from one side of a membrane to the other.

Identifier: GO:0015213
Parent terms: is a pyrimidine nucleoside transmembrane transporter activity
Aspect: molecular function
Evidence codes: IDA direct assay; IMP mutant phenotype

Genes annotated directly (1):
- FUI1 (uridine permease): enables, IMP PMID:10827169; IDA PMID:16854981
